neoformans
Homo sapiens, Harmonizome dataset GeneRIF Biological Term Annotations

Set type: biological term
Association: gene-biological term associations from literature-supported statements describing functions of genes
Measurement: association by literature curation

Genes (14):
CAV1 CXCL1 CXCL8 DYRK3 EZR GNLY IL13 ITGB2 NLRP3 PLG PRKCA PTK2 RAC1 SGMS1
